melanocyte differentiation
Xenopus tropicalis, Gene Ontology annotations

The process in which a relatively unspecialized cell acquires specialized features of a melanocyte.

Identifier: GO:0030318
Synonyms: melanocyte cell differentiation; melanophore differentiation
Parent terms: is a pigment cell differentiation
Aspect: biological process
Evidence codes: IBA biological aspect of ancestor; ISS sequence or structural similarity

Genes annotated directly (1):
- sox10 (SRY-box 10): acts upstream of or within, ISS

Genes annotated directly: involved in, IBA (5):
lrmda, mitf, mreg, oca2, tyrp1
